# Glucuronidation

Organism: Homo sapiens
Source: miEAA, miRPathDB WikiPathways mature

microRNAs (5):
- hsa-miR-216b-5p
- hsa-miR-4645-3p
- hsa-miR-30a-5p
- hsa-miR-500a-3p
- hsa-miR-376c-3p
